# PD226821

Organism: Homo sapiens
Source: Probes & Drugs

Targets (5):
- KMT2A (lysine methyltransferase 2A): biochemical pActivity 4.75
- LMNA (lamin A/C): biochemical pActivity 4.9
- MAPT (microtubule associated protein tau): biochemical pActivity 4.8
- MEN1 (menin 1): biochemical pActivity 4.75
- RORC (RAR related orphan receptor C): biochemical pActivity 4.45
